# Hypopharyngeal Cancer

Organism: Homo sapiens
Source: DisGeNET, all sources
Class: Neoplastic Process

Score below 0.1, mostly text-mined (50):
- NGFR (nerve growth factor receptor)
- TP53 (tumor protein p53)
- HGF (hepatocyte growth factor)
- PDCD1 (programmed cell death 1)
- TWIST1 (twist family bHLH transcription factor 1)
- CD274 (CD274 molecule)
- MIR203A (microRNA 203a)
- MIR451A (microRNA 451a)
- ACACB (acetyl-CoA carboxylase beta)
- ADH1B (alcohol dehydrogenase 1B (class I), beta polypeptide)
- ALDH2 (aldehyde dehydrogenase 2 family member)
- BCL2 (BCL2 apoptosis regulator)
- BCL2A1 (BCL2 related protein A1)
- BDNF (brain derived neurotrophic factor)
- CALCR (calcitonin receptor)
- CALR (calreticulin)
- CD44 (CD44 molecule (IN blood group))
- CDKN2A (cyclin dependent kinase inhibitor 2A)
- CRP (C-reactive protein)
- CYP1A1 (cytochrome P450 family 1 subfamily A member 1)
- RCAN1 (regulator of calcineurin 1)
- EIF4E (eukaryotic translation initiation factor 4E)
- ETS2 (ETS proto-oncogene 2, transcription factor)
- GAPDH (glyceraldehyde-3-phosphate dehydrogenase)
- GJB2 (gap junction protein beta 2)
- GRK6 (G protein-coupled receptor kinase 6)
- IL2 (interleukin 2)
- IL6 (interleukin 6)
- NBN (nibrin)
- S100A9 (S100 calcium binding protein A9)
- SLC6A8 (solute carrier family 6 member 8)
- SOX2 (SRY-box transcription factor 2)
- SPARC (secreted protein acidic and cysteine rich)
- TNF (tumor necrosis factor)
- VEGFC (vascular endothelial growth factor C)
- AKR1A1 (aldo-keto reductase family 1 member A1)
- PDPN (podoplanin)
- LYVE1 (lymphatic vessel endothelial hyaluronan receptor 1)
- SMUG1 (single-strand-selective monofunctional uracil-DNA glycosylase 1)
- PRPF31 (pre-mRNA processing factor 31)
- AGO2 (argonaute RISC catalytic component 2)
- ING4 (inhibitor of growth family member 4)
- NLRP2 (NLR family pyrin domain containing 2)
- CENPH (centromere protein H)
- MTDH (metadherin)
- MALAT1 (metastasis associated lung adenocarcinoma transcript 1)
- MIR192 (microRNA 192)
- MIR21 (microRNA 21)
- MIR4451 (microRNA 4451)
- H3P10 (H3 histone pseudogene 10)

UMLS: C0153398
